Organism: Sus scrofa
Source: Gene Ontology annotations
Aspect: biological process
Evidence codes: IEA electronic annotation

Genes annotated directly (2):
- CITED1 (Cbp/p300 interacting transactivator with Glu/Asp rich carboxy-terminal domain 1): involved in, IEA
- JAK3 (Janus kinase 3): involved in, IEA

Further genes annotated to more specific terms (11):
- DCSTAMP (dendrocyte expressed seven transmembrane protein)
- GATA3 (GATA binding protein 3)
- IL4 (interleukin 4)
- IL4R (interleukin 4 receptor)
- JAK1 (Janus kinase 1)
- LEF1 (lymphoid enhancer binding factor 1)
- RUFY4 (RUN and FYVE domain containing 4)
- SHPK (sedoheptulokinase)
- STAT5A (signal transducer and activator of transcription 5A)
- STAT6 (signal transducer and activator of transcription 6)
- XCL1 (chemokine (C motif) ligand 1)

GO term: response to interleukin-4
Any process that results in a change in state or activity of a cell or an organism (in terms of movement, secretion, enzyme production, gene expression, etc.) as a result of an interleukin-4 stimulus.
Identifier: GO:0070670
Synonyms: response to IL-4
Parent terms: is a response to cytokine
Child terms with annotated genes: cellular response to interleukin-4 (12)
